GO term: membrane biogenesis
Species: Drosophila melanogaster
Database: Gene Ontology annotations
Description: A cellular process that results in the biosynthesis of constituent macromolecules, assembly, and arrangement of constituent parts of a membrane.
Identifier: GO:0044091
Parent terms: is a cellular component biogenesis
Child terms with annotated genes: rhabdomere membrane biogenesis (9); membrane assembly (16); nuclear membrane biogenesis (3)
Aspect: biological process
Evidence codes: IEA electronic annotation

Genes annotated directly (1):
- Dd (Dullard): involved in, IEA

Further genes annotated to more specific terms (27):
Synd Nlg3 Vps20 Lpin Lam Nlg2 Nlg4 Cnep1r1 Sec6 Ankle2 Nlg1 Moe Amph PIG-C Slik PIG-V Nrx-1 MAN1 Ote Vps60 shrb p47 Nrx-IV CG5498 CG42383
GAA1 PIG-S
